# Colon Colo 741 PDB:200085 Colo 741 CRC65

Organism: Homo sapiens
Source: Enrichr library ProteomicsDB 2020
Set type: proteins with high abundance in a cell line or tissue by mass spectrometry
Resource: https://www.proteomicsdb.org/

Genes (502):
PLA2G15, GDAP2, RCN2, ABCB6, MAP3K6, NCOR2, MME, TRPT1, MAGEC1, CTSL, DTWD1, GNPTG, KLHL11, KIAA1191, SNCA, PCGF3, ANKIB1, BPHL, ANKRD54, SERINC1, SPR, MKLN1, GAB1, MAP2K1, QPCT,
PLOD3, ATP6V1D, TMUB2, NARF, SH3PXD2B, EIF3J, SLC30A5, TYSND1, ZNF316, MOCOS, ABHD10, PSMD10, UBN2, STARD13, SMS, CDK8, GON4L, SORD, ACP1, NEU1, RPP14, DUT, MGRN1, SPG21, WARS1,
RPAP2, CKS2, ZBTB2, TIMM50, SQSTM1, BAG6, IGSF3, HSP90B1, MTRR, MAFF, PLCG1, PGK1, SIK2, RPA3, KDM6A, SCRN3, BET1, ABCC5, CTSD, CHD6, RB1CC1, PCGF2, UBE3C, TMEM161A, FPGT,
IFT81, WLS, CUL7, FAM168A, HYCC1, EXOC6B, MRPS25, TSPAN4, PFDN6, HAGH, AKAP10, SLC1A4, SLC39A6, IFT27, TRAM1, HEXA, CNPY2, GPR180, TGFBR1, SLC26A6, ANKRD28, RAB32, PRUNE2, TYW5, SOX10,
BOLA2B, VPS54, BCOR, CADM1, AEBP2, BOLA3, BRAF, NRP2, GOLGA4, ENPP1, TMEM120B, DFFA, MATN2, OTUD5, CBR1, NUSAP1, HINT1, POMGNT1, ANKRD46, TMEM120A, MICAL3, PCMTD1, C5orf15, TNRC18, ENTPD6,
HK2, PARP16, FADS3, NTAN1, LEMD2, SORT1, PPP1R11, FNTB, PUS3, NAV2, CDK2, STUB1, RNF216, NF1, OCRL, MTMR10, MDH1, ATP6V0A1, FKBP1A, MED15, MYO5A, QPRT, ABHD6, FAM50A, FBXO11,
ECM1, NEDD4, MMAB, ZNF770, PRDX4, ETV3, CHST14, DSTN, TIMP3, MESD, CYCS, ATP6V1B2, DYNLT3, DPY19L1, PON2, ZNF24, TPP1, ATP6AP2, COX19, FAH, REST, TRAM2, MAPK1, FCER1G, PDE3A,
TADA1, RAB38, AP1AR, MPV17L2, MAP2K2, DCLK1, ASB9, GPNMB, MTRF1L, SBF2, IGSF8, DYNC2H1, CARD16, ARHGAP31, AKT3, SPRYD7, LYSMD1, BTD, GTF2IRD1, CRIPT, CRK, ATP6AP1, KATNAL1, PPM1L, LZTFL1,
COX17, EPS8, CLIP1, MMP14, C1GALT1C1, ULK3, WIPI1, ZNF629, FAM32A, PLXNA2, CYP27A1, ACSL3, TRPM7, CHPF, NHSL1, RGL2, SMUG1, LTBR, ATP6V1E1, FMN1, ALG3, PTOV1, LAMA1, FDX1, PRC1,
WDR81, SPC24, NAP1L5, PBX2, SSH1, CBR3, UPP1, QPCTL, CCDC28A, LYST, ZFP91, NAP1L4, LGALS3BP, HMG20B, CD151, USP40, PMM1, SMYD2, ANK2, SNX7, CERS2, ATP6V1A, ZFYVE9, MAPDA, NEDD4L,
TMEM164, GDF15, URGCP, NISCH, VAT1, GALE, EVI5, STX3, CCPG1, POLE2, CHCHD2, CDK17, DPYSL4, PTRHD1, FOXP1, VPS37B, MAPRE1, CAP2, FIRRM, CHPT1, BTN2A1, WRNIP1, TFAP2A, ITGB8, BARD1,
KCTD15, MCFD2, FAAP100, RSAD1, ERF, EXT2, WDR45, SDF4, MCTP2, SNX30, CCDC82, EIF4EBP1, MED10, PPFIA1, DAB2, PIAS1, CISD1, TRERF1, TRIM32, AHDC1, MTCL2, YEATS2, P4HA1, R3HCC1L, DHX34,
SLC7A5, ITPKB, MED21, TTC7B, FAM162A, NIPA1, KIF13A, PFKFB4, RSBN1L, PDHA1, TRIP13, RPS6KC1, SCAP, MAP3K2, DHPS, IL1RAP, DOCK7, GNPTAB, SEPTIN3, SCAND1, SLC31A1, PAK4, SOWAHC, ANKS1A, GSTM4,
IGF2R, TTC21B, PFDN4, UACA, WDR45B, ALG8, DUSP23, SRI, PEX5, CD63, SLC35B3, STXBP1, PBK, ST3GAL4, STX8, ASAH1, TSR3, CSRP1, PHAF1, TEX2, UBL4A, YRDC, DNAJC5, PHF12, NNT,
TLE1, KIF3C, LMTK2, PFDN2, ZNF579, TANC1, SMPD2, PIR, CYTH3, ARF4, PEDS1, HSPE1, JAM3, DUSP3, MXRA7, NME1, FKBP7, UBL7, GCLM, DCPS, RILP, YWHAE, ENG, KIAA0930, SUGP2,
TMEM123, CD276, CDAN1, BNIP2, UBE2J2, HEBP1, DNAJC25, RNF181, LZTS1, ZKSCAN1, ELOC, PGM1, EVI5L, AMDHD2, CASZ1, CDK18, PTGFRN, RAP1GAP, AKAP9, TMEM181, VMA21, CHP1, SPIRE1, DHX35, RP9,
MZT2B, KBTBD2, PPIB, ZFYVE16, ANP32A, MOXD1, HPCAL1, SDCBP, CENPB, MMACHC, CLCN7, MYO10, PTBP2, AP5B1, BNIP3, MANSC1, ELOVL1, PPT2, SPHK2, TBC1D7, TIMP2, EPB41L3, TXNDC5, DMXL2, IGF1R,
IFRD1, FEZ2, VPS13D, MBOAT1, TTL, GPS2, ADAM10, PAIP1, SASH1, CTSA, NRCAM, ACAT1, CEP192, PLEKHA5, RDX, YWHAG, ARHGEF17, RILPL1, ATP6V1F, SERINC3, ZNF773, PTS, CEP41, LARP6, SNX14,
PPM1H, PSAP, CMC2, HRAS, GSTO1, RBSN, CCDC33, ETS1, MAPT, VMA12, LRRC57, BZW2, SNX4, CD320, GPAT4, LPIN1, TXNRD1, STIP1, ATP7A, SENP6, CGGBP1, MCC, TMEM128, TYW1, MANBAL,
CAPZA2, GNS, HYOU1, OSBPL1A, MIMS2, B3GLCT, MT-ND6, WDR47, CALU, PLXNA1, PUS7, POLI, TMEM65, PLOD1, ACO2, PEBP1, CNP, ANKRD16, SAP30L, CD81, NEO1, ATG13, CPVL, SLC39A7, SNX33,
GMPR, DYNC1LI2
